Organism: Mus musculus
Source: miEAA, miRWalk Organs mature

microRNAs (1):
- mmu-miR-132-3p

microRNA set: Myofibroblasts
